Organism: Rattus norvegicus
Source: Rat Genome Database, Mammalian Phenotype annotations

Genes whose perturbation gives this phenotype (2):
- Cplx1 (complexin 1): PMID:31875236
- Dpp4 (dipeptidylpeptidase 4): PMID:19327106

Phenotype: increased exploration in new environment
greater amount of time spent investigating new location
Identifier: MP:0001415
Parent terms: is a abnormal exploration in a new environment
